Organism: Homo sapiens
Source: Harmonizome dataset DisGeNET Gene-Phenotype Associations
Set type: phenotype
Association: gene-phenotype associations curated from genetic association studies
Measurement: genetic association by data aggregation from genome-wide association and other genetic association studies

Genes (20):
ALDOB, DLST, ELP1, FH, KIF1A, KIF1B, MAX, MDH2, RET, RETREG1, SCN9A, SDHA, SDHAF2, SDHB, SDHC, SDHD, SLC25A11, TMEM127, VHL, WNK1

Gene list: Episodic Hyperhidrosis
Intermittent episodes of abnormally increased perspiration. (Human Phenotype Ontology, HP_0001069)
Link: https://www.disgenet.org/browser/0/1/0/C1857171
